microRNA set: voltage-gated potassium channel activity involved in SA node cell action potential depolarization (GO:0086041)
Species: Homo sapiens
Database: miEAA, GO Annotations indirect mature

microRNAs (14):
hsa-miR-1-3p, hsa-miR-4801, hsa-miR-4731-3p, hsa-miR-6511b-5p, hsa-miR-192-5p, hsa-miR-133a-3p, hsa-miR-6811-5p, hsa-miR-4464, hsa-miR-4748, hsa-miR-133b, hsa-miR-557, hsa-miR-507, hsa-miR-5589-3p, hsa-miR-329-5p
